Organism: Mus musculus
Source: Rat Genome Database disease ontology annotations
Evidence codes: IEP expression pattern; ISO sequence orthology

Genes annotated directly (5):
- Fos (Fos proto-oncogene, AP-1 transcription factor subunit): IEP PMID:25595977
- Hcrt (hypocretin): IEP PMID:25595977
- Pmch (pro-melanin-concentrating hormone): ISO PMID:25595977
- Nos2 (nitric oxide synthase 2, inducible): ISO PMID:20169057
- Tslp (thymic stromal lymphopoietin): susceptibility, IEP PMID:28769924

Disease: sleeping sickness
A trypanosomiasis that results from infection by Trypanosoma brucei and gambiense, which is transmitted by the bite of an infected tsetse fly (Glossina spp). The symptoms include fever, headache, joint pain, itching, confusion, sensory disturbances, poor coordination and sleep disturbances.
Identifier: DOID:10112
Synonyms: African sleeping sickness; African trypanosomiasis; human African trypanosomiasis; Nagana
Parent terms: is a trypanosomiasis
